# all-trans-retinol 13,14-reductase activity

Organism: Mus musculus
Source: Gene Ontology annotations
Aspect: molecular function
Evidence codes: EXP inferred from experiment; IBA biological aspect of ancestor; IDA direct assay; IEA electronic annotation; TAS traceable author statement

Catalysis of the reaction: all-trans-13,14-dihydroretinol + A = all-trans-retinol + AH(2). Note that this reaction has only been observed to occur in the opposite direction.

Genes annotated directly (1):
- Retsat (retinol saturase (all trans retinol 13,14 reductase)): enables, IDA PMID:15358783; IDA (part of retinoid metabolic process; occurs in endoplasmic reticulum membrane) PMID:15358783; EXP PMID:17253779; EXP PMID:19139408; 3 more

Identifier: GO:0051786
Synonyms: (13,14)-all-trans-retinol saturase activity; all-trans-13,14-dihydroretinol:acceptor 13,14-oxidoreductase activity; all-trans-retinol:all-trans-13,14-dihydroretinol saturase activity
Parent terms: is a oxidoreductase activity, acting on the CH-CH group of donors
